# multiple cutaneous and mucosal venous malformations

Organism: Xenopus laevis
Source: Alliance of Genome Resources disease annotations
Evidence codes: IEA electronic annotation

A vein disease that is characterized by multiple bluish cutaneous or mucosal venous lesions that has material basis in heterozygous mutation in the TEK gene on chromosome 9p21.

Associated genes (2):
- tek.L (TEK receptor tyrosine kinase L homeolog): implicated via orthology, IEA based on TEK (Hsa)
- tek.S (TEK receptor tyrosine kinase S homeolog): implicated via orthology, IEA based on TEK (Hsa)

Identifier: DOID:0050792
Synonyms: cutaneomucosal venous malformation; mucocutaneous venous malformations; VMCM; VMCM1
Parent terms: is a autosomal dominant disease; is a arteriovenous malformation; is a skin disease; is a vein disease
